negative regulation of ruffle assembly
Macaca mulatta, Gene Ontology annotations

Any process that stops, prevents or reduces the frequency, rate or extent of ruffle assembly.

Identifier: GO:1900028
Synonyms: down regulation of membrane ruffle formation; down regulation of membrane ruffling; negative regulation of membrane ruffle formation; negative regulation of membrane ruffling
Parent terms: is a negative regulation of plasma membrane bounded cell projection assembly; is a regulation of ruffle assembly
Regulates: negatively regulates ruffle assembly
Aspect: biological process
Evidence codes: IBA biological aspect of ancestor; IEA electronic annotation; ISS sequence or structural similarity

Genes annotated directly (5):
- ARHGAP24 (Rho GTPase activating protein 24): involved in, IBA
- EVL (Enah/Vasp-like): involved in, IEA
- KANK1 (KN motif and ankyrin repeat domains 1): involved in, IEA
- OMA1 (OMA1 zinc metallopeptidase): involved in, ISS
- STAP1 (signal transducing adaptor family member 1): involved in, IEA
